U6 snRNA 3'-end processing
Drosophila melanogaster, Gene Ontology annotations

Any process involved in forming the mature 3' end of a U6 snRNA molecule.

Identifier: GO:0034477
Synonyms: U6 snRNA 3' end processing
Parent terms: is a snRNA 3'-end processing
Aspect: biological process
Evidence codes: IBA biological aspect of ancestor; IEA electronic annotation

Genes annotated directly (1):
- CG16790 (uncharacterized protein): involved in, IEA; IBA
